# ZNF142 (zinc finger protein 142)

Organism: Homo sapiens
Source: ChEA3 tissue library, lung
Content: genes co-expressed with the factor in samples of this tissue

Co-expressed genes (300):
TOP3B SMPD4 HCFC1 DIDO1 SNRNP200 NDOR1 DCAF1 RP11-22B23.1 PDCD11 INCENP PRRC2A UBR4 TICRR RPTOR CAD RAVER1 ZNF282 SAFB RAD54L PTBP1 SMG5 NCAPH NUCLEOLIN FANCA MYBBP1A
NOP2 POLR1A DNMT1 E4F1 PHRF1 TTLL4 NCAPD3 FANCG GCN1 EZH2 SART3 RRP1B ASXL2 RNF123 DROSHA AC093838.4 EP400 HNRNPAB UHRF1 SHPK VARS1 ELAC2 KIFC1 DDX31 USP36
CHD8 TCERG1 TCOF1 DDX11 WDR4 NUP98 RRM2 DNAJC11 POLR2A FBF1 SRRT AARS2 FOXJ3 ORC1 XPO5 NUP153 FBXO41 DVL2 MYO19 PCNX3 SCAF4 SRCAP TMEM201 IQGAP3 POLR1B
MSH2 TRRAP CHTF18 ANAPC1 PCNT CTPS1 PPAN NUP214 CLUH RTEL1 FZR1 HROB NUP188 POLD1 HGS CHERP NOC2L SLC5A6 LRSAM1 DHX37 CEP85 POM121 TOP3A RALGAPB EDC4
TRMU SACK1D RNF31 NCAPG2 NSUN2 NCAPD2 TROAP WRAP53 SNAPC4 DDX46 IGHMBP2 BUB1 CDCA8 NAT10 MSH6 LARS2 CENPO SRSF1 DCAF15 URB2 TRIM37 ESPL1 UBE3C KIF18B SF3A2
NPLOC4 CDCA2 NEMP1 PANK4 ILF3 PRPF8 TTI1 KLHDC4 SUPT16H MCM7 DHX30 CDCA3 BUB1B NUP205 IPO4 BRPF1 EXOSC10 RBM19 MCM3 LRPPRC CDCA5 PPRC1 AC141586.5 CCDC137 ZNF384
SMC1A SRPK1 QSOX2 CDK11B AC243687.1 CDC45 POLA1 CDC20 KIF22 RAD18 PRKDC EIF4A1 POLE PUS7 POLG REXO1 AURKB TRAPPC10 GBX2 RBM14 MYBL2 FAM193A H2AX SMARCD1 EWSR1
RFC5 GGA3 HNRNPM MED1 DHX34 ZFP41 PKMYT1 HJURP CCAR2 TIMELESS KRI1 UBTF WDHD1 CACTIN ZBTB39 TRPC4AP BLM QRICH1 LIG1 PRPF40B POM121C DHX16 ZNF740 PPP5C PPAN-P2RY11
NUP88 HNRNPA2B1 PRPF3 GTSE1 ERCC6L FAM186B ALYREF CLASRP EXO1 TOE1 SART1 THOP1 RBM15 TEDC2 KIF2C RHOT2 PELP1 HASPIN DDX27 TPX2 ACAD9 CEP131 CDC25A ERCC3 CCDC97
MCIDAS U2AF2 HUWE1 CEP164 ZC3H18 TRAPPC14 RNF40 ZNF398 ATXN7L2 PPAT MAP3K14 REEP4 AJM1 CIP2A MED12 CDK2 DBF4B SMG7 TRAIP SKIC2 ATG16L1 LLNLR-304A6.2 SRSF2 RNF216 BRME1
HEATR1 MELK DTL SPAG5 ATR REXO4 UBAP2L NOLC1 RTTN DDX12P RPAP1 SRRM1 BCORL1 ATP13A1 RACGAP1 PTCD3 WDR62 INTS11 GPHN MBD1 SF1 UBE2S RCC1 HNRNPU SYNCRIP
TEDC1 FAAP100 TMEM259 HOXC10 TWNK SON POLR2B KPNA2 FARP2 MARS2 ANP32E LRCH4 NCDN ABCF1 MDC1 XRCC3 ATXN2L RPRD1B CHAF1A TFAP2A DHX33 BRAT1 PSPC1 ADNP2 ZNF280C
